Gene-disease associations from all sources, text mining included, DisGeNET
Organism: Homo sapiens
Each line gives the genes, then the name.

BGN, DCN, SPRR2A -> Fibrosing disease
KIF21A, TUBB3, PHOX2A, SSPN -> Fibrosis Of Extraocular Muscles, Congenital, 1
TUBB3, KIF21A -> Fibrosis of Extraocular Muscles, Congenital, 3C
LOX -> Fibrosis of corpus cavernosum
ELK3, EPHB1, SLC6A2 -> Fibrosis of mesentery
NLRP3, DCN, HGF, IL1B, TGFB1 -> Fibrosis of urinary bladder
ADM, TRIM37, STAR -> Fibrothecoma
TGFB1, WAS -> Fibrotic lymphadenopathy
GNAS -> Fibrous Dysplasia, Monostotic
EGFR, NTRK1, TPM3 -> Fibrous Hamartoma of Infancy
BAX, BCL2, MMP1 -> Fibrous bands
GH1, POU1F1, SLC20A1 -> Fibrous body
GNAS, SMUG1 -> Fibrous dysplasia of bone with intramuscular myxoma
SERPINE1 -> Fibrous nodule
CD34 -> Fibrous papule of face
CD34 -> Fibrous papule of nose
MAGI1 -> Fibrous stenosis
IRF6 -> Fibrous syngnathia
SHH, LMBR1 -> Fibular duplication
GDF5, BMPR1B, DMP1, GDF5-AS1 -> Fibular hypoplasia and complex brachydactyly
IHH, DDRGK1 -> Fibular overgrowth
BPTF, GJA1 -> Fifth finger distal phalanx clinodactyly
FBN1, LTBP3 -> Fifth metacarpal with ulnar notch
FLNC -> Filaminopathy, autosomal dominant
BRAF, KRAS -> Filiform Serrated Adenoma
KCNN4 -> Finding of bite cells
CPN1, ERLIN1 -> Finding of creatine kinase level
SLC22A2, TBX2, SHROOM3, CEP89, ALMS1P1 -> Finding of creatinine level
CRIPT, ATP6V1E2, LINC02583 -> Finding of hemoglobin concentration
COL8A2 -> Fine corneal edema
TINF2 -> Fine, reticulate skin pigmentation
MYH3 -> Finger contracture
FLNC, DYSF -> Finger flexor weakness
BRAF, SYNGAP1, P4HTM -> Finger joint hypermobility
DGAT1, DGAT2, AWAT2 -> Finger spasticity
GDF5, DYNC2H1 -> Finger symphalangism
ACVRL1, ENG -> Fingerpad telangiectases
CLN3, CLN5, CLN6, DNAJC5, KCTD7 -> Fingerprint intracellular accumulation of autofluorescent lipopigment storage material
SMARCAD1, COL17A1, KRT14, TP63 -> Fingerprints, Absence of
GAA, PIEZO2 -> Firm muscles
